Organism: Homo sapiens
Source: ChEA3 tissue library, all tissues
Content: genes co-expressed with the factor in samples of this tissue

Co-expressed genes (300):
TYR, MLANA, DCT, MMP17, PLOD3, PMEL, MELTF, CSPG4, FAM167B, S100A1, APOD, TBC1D16, IGSF8, ST3GAL4, CLCN7, PLXNB3, CABLES1, SLC45A2, FRG2DP, OCA2, SLC24A5, COL11A2, CDK2, EXTL1, UCN2,
LZTS1, MIA, S100B, BCAN, SERPINE2, MPZ, CX3CL1, TYRP1, LGI3, CNP, MITF, ATN1, ITPKB, HMG20B, FMN1, GAS7, BIRC7, BACE2, CDK18, C10orf90, MYO5A, DAAM2, ABCA2, TTYH3, SELENON,
VAT1, TEKTIP1, STAC2, PYGB, COL22A1, MTSS2, ITIH6, SDC3, GIT1, ERBB3, TTYH2, PTPN23, INTS1, GPR143, CIC, CHADL, PLEKHB1, MFSD12, GPRC5B, LGALS3BP, EFHD1, PLEKHA4, TFAP2A, MBP, IL13RA2,
PLP1, CD81, AGAP3, CADM4, MICAL3, CDH19, OTOR, MAG, LTBP3, TUBB4A, PCDHGC3, SORT1, HCN2, ARHGEF11, LZTS2, MED15, RAB38, ROPN1B, SBF1, VGF, MCF2L, CERCAM, ZCCHC24, ACAP3, ABR,
GAS2L1, HR, SCARF2, FARP2, ATP1A1, NBL1, CSRP1, RUSF1, PHLDB1, SCRIB, TPPP, BTBD2, TNK2, MOG, AEBP1, ITPK1, PLEKHH1, CDC42EP1, ABCD1, PAQR6, CARNS1, FOXP4, ASPNAT, SEPTIN4, SLC5A4,
MAP3K6, ARHGEF25, ZC3H7B, HAPLN2, DAB2IP, ADORA1, MAP3K11, LMF2, EPHB3, TMEM235, CHPF, AL513122.2, SLC16A6, GPAT4, PKD1, MCAM, DNAJB2, BRSK1, NDRG2, ST6GALNAC2, GIPC1, NUCB1, THRA, PIP5K1C, NCOR2,
THBS2, HSF4, SYT8, NRBP2, CRTAP, SCAF1, MEGF8, SYNGR1, ARFGAP1, RAI1, ZNF358, TOM1L2, KCNJ10, PTGDS, TNFRSF14, CENPB, GJB1, CEP170B, PLXNB1, SLC1A4, RTKN, BSG, ATP13A2, PRKCSH, NCDN,
WBP2, SLC6A17, ERF, SLC25A23, CORO2B, MINK1, TNS2, NFIC, LMNA, NFIX, TIMP2, B4GALNT4, ZDHHC8, TSC22D4, SLC4A2, MAPK8IP1, NAV2, EDNRB, USF2, CERS1, MAP3K10, WDR81, LYNX1, DBNDD2, LMTK1,
CYTH3, MAGEA4, MAPK8IP3, GDF15, MTURN, STXBP1, GLMP, FA2H, SOX8, KIAA0930, METRN, ARHGAP39, SIRPA, GDI1, SGSM2, KCNAB2, MFGE8, CAMTA2, PI4KA, PLEKHM2, FAIM2, COL9A3, VWA1, SLC22A17, ECM1,
PTPA, KCNJ9, GFAP, PLXNA1, SRCIN1, ARNT2, RALGDS, PTPRU, APLP1, CTSF, DGCR2, FMNL2, PRR18, CLSTN3, ROPN1, SEPTIN9, SH3GLB2, DNM1, FOXD3, RHBDF1, MAPK4, DLG4, GPAA1, GAA, MYRF,
FGF1, HIPK2, GABBR1, KCNIP3, KLC2, SEMA3B, NCS1, TLE2, CPLX1, SKI, ATP6V0C, DIRAS1, TMEM151A, GGT7, ERMN, AC255361.1, NRP2, PHC2, KIFC2, RNF187, SYMPK, KAT2A, SYN1, ARL8A, AP3D1,
MLLT1, QDPR, CRHR1, MTCL2, FKBP10, TMEM184B, GNAO1, TRIM51, MAPK8IP2, PHYHIP, PRR12, PRKAR1B, CPSF1, RXRG, SEPTIN5, PIK3R2, ENTPD6, C1QL1, PLCG1, ZMIZ2, FASTK, PPFIA3, SPRY4, CLPTM1, SAMD4B

Transcription factor: SOX10 (SRY-box transcription factor 10)
